Maternally Inherited Leigh Syndrome
Homo sapiens, DisGeNET, curated associations

UMLS: C2931092
Class: Disease or Syndrome

Associated genes (11):
- MT-ATP6 (mitochondrially encoded ATP synthase 6): score 0.54; CTD, ORPHANET; 2 papers
- MT-ND3 (mitochondrially encoded NADH dehydrogenase 3): score 0.31; ORPHANET; 3 papers
- MT-ND1 (mitochondrially encoded NADH dehydrogenase 1): score 0.30; ORPHANET; 1 papers
- MT-ND2 (mitochondrially encoded NADH dehydrogenase 2): score 0.30; ORPHANET; 2 papers
- MT-ND4 (mitochondrially encoded NADH dehydrogenase 4): score 0.30; ORPHANET; 1 papers
- MT-ND5 (mitochondrially encoded NADH dehydrogenase 5): score 0.30; ORPHANET; 2 papers
- MT-ND6 (mitochondrially encoded NADH dehydrogenase 6): score 0.30; ORPHANET; 2 papers
- MT-TK (mitochondrially encoded tRNA lysine): score 0.30; ORPHANET; 1 papers
- MT-TL1 (mitochondrially encoded tRNA leucine 1 (UUA/G)): score 0.30; ORPHANET; 2 papers
- MT-TV (mitochondrially encoded tRNA valine): score 0.30; ORPHANET; 2 papers
- MT-TW (mitochondrially encoded tRNA tryptophan): score 0.30; ORPHANET; 2 papers
